Organism: Homo sapiens
Source: miEAA, GO Annotations indirect mature

microRNAs (32):
hsa-miR-1224-3p, hsa-miR-1306-5p, hsa-miR-146a-3p, hsa-miR-203b-3p, hsa-miR-204-5p, hsa-miR-211-5p, hsa-miR-218-5p, hsa-miR-2276-5p, hsa-miR-3620-3p, hsa-miR-3691-3p, hsa-miR-4287, hsa-miR-4469, hsa-miR-4539, hsa-miR-4685-3p, hsa-miR-4767, hsa-miR-5193, hsa-miR-5196-3p, hsa-miR-587, hsa-miR-6072, hsa-miR-642a-5p, hsa-miR-6747-3p, hsa-miR-6749-3p, hsa-miR-6752-3p, hsa-miR-6778-3p, hsa-miR-6791-3p,
hsa-miR-6829-3p, hsa-miR-6832-3p, hsa-miR-6836-3p, hsa-miR-6870-3p, hsa-miR-6891-3p, hsa-miR-6892-3p, hsa-miR-8485

microRNA set: response to biotin (GO:0070781)
